Gene-disease associations from all sources, text mining included, DisGeNET
Organism: Homo sapiens
Each line gives the genes, then the name.

SOX11, ASXL3 -> Abnormality of the columella
PITX2 -> Abnormality of the corneal limbus
DCC, RAD51, NTN1, DNAL4, ALS2 -> Abnormality of the corticospinal tract
EDN1, GNAI3, PLCB4 -> Abnormality of the crus of the helix
CYP27A1 -> Abnormality of the dentate nucleus
CWF19L1 -> Abnormality of the distal phalanx of the thumb
ALDH18A1, DARS2 -> Abnormality of the dorsal column of the spinal cord
TTC7A -> Abnormality of the ductus choledochus
RBM10, CHST14 -> Abnormality of the duodenum
DKK1 -> Abnormality of the eleventh cranial nerve
NKX3-2, DHH -> Abnormality of the epididymis
UFSP2 -> Abnormality of the epiphysis of the femoral head
TYMP, POLG, MATR3, RRM2B -> Abnormality of the extraocular muscles
RB1, TP53, TRIP11, CHEK2 -> Abnormality of the femoral metaphysis
LRP5 -> Abnormality of the femoral neck or head region
FLNA -> Abnormality of the fifth metatarsal bone
MECP2 -> Abnormality of the fingertips
ACVR1 -> Abnormality of the first metatarsal bone
WASHC5, CCDC22 -> Abnormality of the fontanelles or cranial sutures
BANF1 -> Abnormality of the forearm
KCNJ6, NAB2, STAT6, EDARADD -> Abnormality of the forehead
BRAF, CTNNB1 -> Abnormality of the frontal bone
COG5 -> Abnormality of the frontal hairline
ZSWIM6 -> Abnormality of the glabella
DLX3 -> Abnormality of the hair
PIK3CA, PEX19 -> Abnormality of the hairline
FLT1, CORIN, STOX1 -> Abnormality of the hepatic vasculature
COL9A3, ROGDI -> Abnormality of the hip joint
AAAS, GMPPA, TRAPPC11 -> Abnormality of the hypothenar eminence
PIGN, DYM -> Abnormality of the ilium
GJB2, RET, SLC35C1 -> Abnormality of the integument
ATP6V1A, ATP6V1E1, F9, ATP6V0A2 -> Abnormality of the intrinsic pathway
TBX15 -> Abnormality of the joint spaces of the elbow
CYP11B1, HSD3B2, LIPE, POR -> Abnormality of the labia majora
CHSY1 -> Abnormality of the lens
ERLIN2, EHMT1 -> Abnormality of the lumbar spine
JAK3, MYC, FERMT3 -> Abnormality of the lymph nodes
PEX19 -> Abnormality of the male genitalia
PIK3R1, HUWE1 -> Abnormality of the mandible
DLX3 -> Abnormality of the mastoid
